Relations of Homo sapiens IFI44 in curated interaction databases, through Pathway Commons

IFI44 interacts with IFNA21 (IntAct/BioGRID) [PMID 28514442, 33961781]; MAGEA11 (IntAct/BioGRID) [PMID 32296183]; MKI67 (IntAct/BioGRID) [PMID 26949251]; UQCRB (IntAct/BioGRID) [PMID 30021884].